Organism: Homo sapiens
Source: ChEA3 tissue library, adipose
Content: genes co-expressed with the factor in samples of this tissue

Co-expressed genes (300):
UBE2Q2P2, OR5BK1P, RP11-480I12.9, CTD-3105H18.18, ZNF80, RHEX, LILRA5, KRT8P12, PLPPR3, SNORC, FRG1EP, RP11-20I23.1, HNRNPA1P4, IFITM5, ANXA2P2, EIF1P3, PRPF38AP2, RP11-420K14.9, OR4K8P, VWA5B2, ACTBP8, PIGFP2, MAFA, XXBAC-B562F10.11, MYO3A,
RP11-87C12.2, MYCL, MMAA, CTD-3006G17.2, CH17-184J24.1, TEKT3, RITA1, ASPHD2, RCOR2, ANKUB1, EPHA10, FTH1P10, AHSP, WDR89, TOR1B, ZNF257, PCDHB5, RP11-603J24.9, SAMD5, ZSWIM9, TAF5, RP11-561B11.2, RBM14-RBM4, DTYMK, H4C9,
MXD3, ZNF99, TPRXL, LRRTM2, RP4-791C19.1, CYB5R2, BRD7P2, KCNMB3, PEX39, KIAA1614, MAP3K12, PON3, ESCO1, HRNR, OLR1, SLC18A2, BLOC1S3, POC5, OSBPL7, STAP2, FLT3LG, DNAJC9, TICAM2, STIL, SPTBN4,
ACBD6, VPS26C, PYCARD, TRPV3, ETNK2, BCLAF3, DNAJC2, RP11-47I22.4, SCNN1A, ZBTB48, ZNF329, PTRH2, CDH12, RNF121, PITX2, SEPTIN1, H2BC9, THTPA, TMEM209, PSMD9, ZNF687, PHACTR1, PDXP, EIF3FP3, TMCC2,
RUBCNL, SBK1, TTC21A, SLC16A10, SLC10A5, IL17RA, DISP2, COL4A6, AMT, QSOX2, RNF25, ARMH3, CDC42P6, STON2, POPDC1, BBS9, TYW3, TANGO2, SIRAL1, ZFP62, SUFU, ABCC10, MOSPD1, ARIH2, ZNF101,
GPN1, ERI2, FPR2, BSDC1, ATG12, RIOK2, ORMDL2, OGFOD3, CDYL, AC004386.4, SPPL2B, PKD1L1, KRI1, ZNF248, GYG1, MORC2, UBE2O, TTPAL, RPP14, NEK8, ZDHHC16, GPS2, DNAJC4, CPQ, PTH1R,
CPEB2, ZNF559, KLHL2, TPD52, RPTOR, SLC37A3, H4C16, DYRK2, ST8SIA1, RP11-307A17.2, ZNF335, BTBD19, PLAA, MRPL55, RGP1, ZNF430, CCP110, SMIM15, PGS1, PPP1R9B, NCAPG2, CYTH2, SULT1A3, CASP3, SOX6,
RFFL, ZNF580, NBPF11, RCCD1, RSBN1L, CASP8AP2, GOT1, ATXN7L3, TMC5, RSAD1, UHRF1, IFT172, PDZRN3, CEP250, AOC4P, PDE3A, REC8, RBM27, BRD9, RPS6KA4, AGGF1, NRBF2, PHF8, RGMA, DBP,
ZSWIM8, NBPF26, SLC52A2, VAC14, MARK2, CNIH4, GTF2IP20, DFFA, FGD6, GNPDA2, RP11-481L19.2, GMCL1, SLC18B1, CNPY2, NAIP, RP11-69A21.2, GTF2E2, C12orf57, CERS2, PHB2, GSTM4, RP11-12A20.11, RP1-73A14.1, CNST, RP11-588H23.5,
H2BC18, NRGN, POLDIP2, RP11-322N21.2, HEXA, RGS12, MAST3, API5, IHO1, RPL13, HEXD, PCIF1, MYO10, SNRPG, SEMG2, IL21, BLOC1S2, RP1-172H20.4, OR8B1P, C11orf97, RP11-112J1.3, VENTXP3, TMEM247, AC093724.2, RP11-344E13.1,
FAM25C, PPP1R2P4, FADS2B, RP11-157F24.1, WDR13, TRAJ54, LINC03124, CDC5L, CDIPTOSP, CLASRP, ENPP7P7, DNAJC19, ZNRF2P2, RGS16, FAM86FP, DEFA6, GS1-124K5.8, SVIL2P, RAB3A, RP11-342A23.1, RP11-301M17.1, RP11-145E5.5, FAM86HP, CDX1, RP11-154D6.2,
RETNLB, KNOP1P1, AC096579.13, RP11-65N13.6, RP11-12A20.13, H3-7, HMGN2P35, AC007389.1, H3P4, RAET1G, ENPP7P3, RP11-55J15.2, RP11-96L14.7, BIVM-ERCC5, SMURF2P1, PYY, RP11-425L10.1, RP11-307N16.6, MRPL42P4, RP11-481L19.3, RPSAP41, RP11-267J23.4, RP11-81A22.5, AC073135.8, CICP6

Transcription factor: LBX2 (ladybird homeobox 2)
